Compounds and their targets, Probes & Drugs
Organism: Homo sapiens

Nitro-4 indazole: NOS1 (biochemical pActivity 5.51)
PD182645: NOS1 (biochemical pActivity 5.51); NOS2 (biochemical pActivity 5.89); NOS3 (biochemical pActivity 5.72)
PD246941: NOS1 (biochemical pActivity 5.52); DDAH1 (biochemical pActivity 4.28)
Methyl-L-NIO hydrochloride: NOS1 (biochemical pActivity 5.52); DDAH1 (inhibitor; covalent; biochemical pActivity 4.28)
N5-(1-iminopropyl)-L-ornithine: NOS1 (biochemical pActivity 5.52); NOS2 (biochemical pActivity 4.96); DDAH1 (cellular pActivity 4.28)
PD182164: NOS1 (biochemical pActivity 5.58); NOS2 (biochemical pActivity 5.88); NOS3 (biochemical pActivity 4.84)
PD187046: NOS1 (biochemical pActivity 5.6); NOS2 (cellular pActivity 5.05); NOS3 (cellular pActivity 4.7)
PD182094: NOS1 (biochemical pActivity 5.62)
PD182571: NOS1 (biochemical pActivity 5.75); NOS2 (biochemical pActivity 6.55)
PD182644: NOS1 (biochemical pActivity 5.85); NOS2 (biochemical pActivity 7.13)
PD218776: NOS1 (biochemical pActivity 5.89); NOS3 (biochemical pActivity 5.92); NOS2 (biochemical pActivity 6.03)
PD178083: NOS1 (biochemical pActivity 5.92); NOS2 (biochemical pActivity 6.89)
NXN-462: NOS1 (biochemical pActivity 5.92); NOS3 (biochemical pActivity 4.82)
PD218752: NOS1 (biochemical pActivity 5.96)
PD005697: NOS1 (biochemical pActivity 6.0); NOS2 (biochemical pActivity 6.4); NOS3 (biochemical pActivity 4.3)
PD183150: NOS1 (biochemical pActivity 6.0); NOS3 (biochemical pActivity 5.3); NOS2 (biochemical pActivity 5.52)
PD177924: NOS1 (biochemical pActivity 6.03); NOS3 (biochemical pActivity 4.41); NOS2 (biochemical pActivity 6.15)
Octahydro-isoindol-(1Z)-ylideneamine: NOS1 (biochemical pActivity 6.18); NOS3 (biochemical pActivity 4.62); NOS2 (biochemical pActivity 5.92)
PD182161: NOS1 (biochemical pActivity 6.21); NOS3 (biochemical pActivity 4.22); NOS2 (biochemical pActivity 6.03)
PD182695: NOS1 (biochemical pActivity 6.31); NOS3 (biochemical pActivity 5.82); NOS2 (biochemical pActivity 6.66)
PD218680: NOS1 (biochemical pActivity 6.47); NOS3 (biochemical pActivity 6.22); NOS2 (biochemical pActivity 6.09)
PD179046: NOS1 (biochemical pActivity 6.52); NOS2 (biochemical pActivity 4.52)
PD182060: NOS1 (biochemical pActivity 6.85); NOS2 (biochemical pActivity 6.8); NOS3 (biochemical pActivity 5.2)
S-MTC: NOS1 (biochemical pActivity 7.22; cellular pActivity 7.22); NOS2 (cellular pActivity 6.52); NOS3 (cellular pActivity 6.4)
CHU-29: NOS1 (biochemical pActivity 7.3)
PD082676: NOS1 (biochemical pActivity 7.4); NOS3 (cellular pActivity 6.04); NOS2 (cellular pActivity 7.05)
S-Isopropyl-Isothiourea: NOS1 (biochemical pActivity 7.43; cellular pActivity 4.52); NOS2 (cellular pActivity 8.05); NOS3 (inhibitor; cellular pActivity 7.66)
PH-CBR-2016-001-HVAC-05088-0: NOS1 (biochemical pActivity 7.82); NOS3 (biochemical pActivity 7.73; cellular pActivity 7.75); NOS2 (biochemical pActivity 8.74; cellular pActivity 8.7)
PD005247: NOS1 (biochemical pActivity 9.6); NOS3 (biochemical pActivity 7.02); NOS2 (biochemical pActivity 6.6)
KD7040: NOS1 (cellular pActivity 4.76); NOS2 (inhibitor; biochemical pActivity 8.15; cellular pActivity 8.1; drug target)
PD217362: NOS1 (cellular pActivity 6.23); NOS2 (cellular pActivity 6.38); NOS3 (cellular pActivity 6.09)
N-Butyl-N'-Hydroxyguanidine: NOS1 (inhibitor)
N-Isopropyl-N'-Hydroxyguanidine: NOS1 (inhibitor)
GW-274150: NOS1 (inhibitor; biochemical pActivity 4.74; cellular pActivity 5.08); NOS3 (inhibitor; biochemical pActivity 4.47); NOS2 (inhibitor, modulator; biochemical pActivity 7.15; cellular pActivity 6.16; drug target)
S-Ethyl-N-Phenyl-Isothiourea: NOS1 (inhibitor; biochemical pActivity 6.92); NOS3 (inhibitor; biochemical pActivity 6.4); NOS2 (biochemical pActivity 6.06)
compound 14j [PMID: 27050842]: NOS1 (inhibitor; biochemical pActivity 7.89); NOS3 (biochemical pActivity 4.64); NOS2 (biochemical pActivity 5.72)
EFETOZOLE: NOS2 (biochemical pActivity 4.0); NOS3 (biochemical pActivity 4.1); NOS1 (biochemical pActivity 5.3)
PD158409: NOS2 (biochemical pActivity 4.19); NOS1 (biochemical pActivity 4.19)
IMIDAZOLE: NOS2 (biochemical pActivity 4.4); ALDH1A1 (biochemical pActivity 4.45); QPCT (biochemical pActivity 4.0)
PD181106: NOS2 (biochemical pActivity 4.42); NOS1 (biochemical pActivity 4.93); NOS3 (biochemical pActivity 4.07)
